microRNA set: CUGACCC
Species: Homo sapiens
Database: miEAA, miRBase Seed family mature

microRNAs (1):
- hsa-miR-4750-3p
